# virus receptor activity

Organism: Gallus gallus
Source: Gene Ontology annotations
Aspect: molecular function
Evidence codes: IBA biological aspect of ancestor; IEA electronic annotation

Combining with a virus component and mediating entry of the virus into the cell.

Genes annotated directly (2):
- CD4 (CD4 molecule): enables, IBA
- NECTIN1 (nectin cell adhesion molecule 1): enables, IBA; IEA

Genes annotated directly: enables, IEA (14):
- AXL (AXL receptor tyrosine kinase)
- CD81 (CD81 molecule)
- DAG1 (dystroglycan 1)
- GPR15 (G protein-coupled receptor 15)
- HYAL2 (hyaluronidase 2)
- LRP1 (LDL receptor related protein 1)
- LRP4 (LDL receptor related protein 4)
- MYH10 (myosin, heavy chain 10, non-muscle)
- MYH9 (myosin, heavy chain 9, non-muscle)
- PLSCR1 (phospholipid scramblase 1)
- SIVA1 (SIVA1 apoptosis inducing factor)
- SLC20A2 (solute carrier family 20 member 2)
- SLC7A1 (solute carrier family 7 member 1)
- XPR1 (xenotropic and polytropic retrovirus receptor 1)

Identifier: GO:0001618
Synonyms: viral receptor activity
Parent terms: is a exogenous protein binding
